# protein quality control for misfolded or incompletely synthesized proteins

Organism: Saccharomyces cerevisiae S288C
Source: Gene Ontology annotations
Aspect: biological process
Evidence codes: IBA biological aspect of ancestor; IDA direct assay; IEA electronic annotation; IMP mutant phenotype; NAS non-traceable author statement; TAS traceable author statement

The chemical reactions and pathways resulting in the breakdown of misfolded or attenuated proteins.

Genes annotated directly (16):
- MCA1 (Ca(2+)-dependent cysteine protease MCA1): involved in, IMP PMID:20624963
- DER1 (derlin): involved in, IMP PMID:8631297
- OMA1 (metalloendopeptidase): involved in, IMP PMID:22219186; IDA PMID:24648523; IBA
- NPL4 (nuclear protein localization protein 4): involved in, NAS PMID:21070972
- PIM1 (ATP-dependent Lon protease PIM1): involved in, TAS PMID:9620272; IEA; IBA
- SSA3 (Hsp70 family ATPase SSA3): involved in, IMP PMID:24855027
- VMS1 (Vms1p): involved in, NAS PMID:21070972; IDA PMID:29632312; IDA PMID:29875445; IDA PMID:31189955
- ARB1 (ATP-binding cassette family ATPase ARB1): involved in, IDA PMID:31189955
- SGT1 (co-chaperone SGT1): involved in, IDA PMID:34192536
- RSP5 (NEDD4 family E3 ubiquitin-protein ligase): involved in, IDA PMID:30361468
- PNG1 (peptide-N4-(N-acetyl-beta-glucosaminyl)asparagine amidase): involved in, IMP PMID:10831608
- PEX10 (ubiquitin-protein ligase peroxin 10): involved in, IDA PMID:35768507
- FAT1 (long-chain fatty acid transporter FAT1): involved in, IMP PMID:31746669
- CDC48 (AAA family ATPase CDC48): involved in, NAS PMID:21070972
- MDJ1 (Mdj1p): involved in, IMP PMID:7957078
- MGR1 (Mgr1p): involved in, IMP PMID:18843051

Genes annotated directly: involved in, IBA (4):
- YME1 (i-AAA protease YME1)
- MGR3 (Mgr3p)
- AFG1 (Afg1p)
- RCI50 (Rci50p)

Complexes and other annotated entities (1):
- CDC48-NPL4-VMS1 AAA ATPase complex: involved in, NAS PMID:21070972

Further genes annotated to more specific terms (15):
- STS1 (Sts1p)
- HUL5 (ubiquitin-ubiquitin ligase HUL5)
- GIM3 (tubulin-binding prefolding complex subunit GIM3)
- SSC1 (Hsp70 family ATPase SSC1)
- PTH2 (aminoacyl-tRNA hydrolase)
- SEC7 (Arf family guanine nucleotide exchange factor SEC7)
- SAN1 (ubiquitin-protein ligase SAN1)
- UBC4 (E2 ubiquitin-conjugating protein UBC4)
- FES1 (Hsp70 nucleotide exchange factor FES1)
- UBR2 (putative ubiquitin-protein ligase UBR2)
- RAD6 (E2 ubiquitin-conjugating protein RAD6)
- UBR1 (E3 ubiquitin-protein ligase UBR1)
- SIS1 (type II HSP40 co-chaperone SIS1)
- UFD1 (polyubiquitin-binding protein UFD1)
- SMY2 (Smy2p)

Identifier: GO:0006515
Synonyms: degradation of misfolded or incompletely synthesized proteins; misfolded or incompletely synthesized protein breakdown; misfolded or incompletely synthesized protein catabolic process; misfolded or incompletely synthesized protein catabolism; misfolded or incompletely synthesized protein degradation; protein quality control (PQC)
Parent terms: is a protein catabolic process
Child terms with annotated genes: nuclear protein quality control by the ubiquitin-proteasome system (6); cytoplasm protein quality control (11); mitochondrial protein quality control (7)
